Organism: Homo sapiens
Source: Rat Genome Database disease ontology annotations
Evidence codes: IEP expression pattern

Genes annotated directly (1):
- PTX3 (pentraxin 3): severity, IEP PMID:26880104

Disease: necrotizing soft tissue infection
A bacterial infection of any layer within the soft tissue compartments associated with necrosis. The condition is often accompanied by septic shock, and the extensive inflammatory response is thought to be a primary cause of mortality.
Identifier: DOID:9000992
Synonyms: NSTI
Parent terms: is a Soft Tissue Infections
